microRNA set: positive regulation of neuron projection regeneration
Species: Homo sapiens
Database: miEAA, miRPathDB GO Biological process mature

microRNAs (2):
- hsa-miR-9-5p
- hsa-miR-125a-5p
